encephalitis
Rattus norvegicus, Rat Genome Database disease ontology annotations

A brain disease that is characterized as an acute inflammation of the brain with flu-like symptoms.

Identifier: DOID:9588
Synonyms: brain inflammation; Rasmussen's Syndrome; Rasmussen encephalitis; Rasmussen syndrome
Parent terms: is a Inflammation; is a brain disease
Child terms with annotated genes: limbic encephalitis (1); meningoencephalitis (7); Anti-N-Methyl-D-Aspartate Receptor Encephalitis (2); ENCEPHALITIS, ACUTE, INFECTION (VIRAL)-INDUCED, 11 (1); Infectious Encephalitis (64); encephalitis, acute, infection-induced, 12 (1)
Evidence codes: IDA direct assay; IEP expression pattern; ISO sequence orthology

Genes annotated directly (13):
- Abcb1a (ATP binding cassette subfamily B member 1A): IEP PMID:12746221
- Anxa1 (annexin A1): ISO PMID:22964301
- Col5a2 (collagen type V alpha 2 chain): ISO from ClinVar PMID:25741868
- Cxcl10 (C-X-C motif chemokine ligand 10): IEP PMID:18405324
- Fcer2 (Fc epsilon receptor II): ISO from CTD PMID:11500085
- Il1b (interleukin 1 beta): IEP PMID:16006567
- Il1rn (interleukin 1 receptor antagonist): IEP PMID:15020061
- Mbp (myelin basic protein): IEP PMID:23245577
- Nfkbia (NFKB inhibitor alpha): IEP PMID:16006567
- Ngb (neuroglobin): IEP PMID:19842562
- Rela (RELA proto-oncogene, NF-kB subunit): IDA PMID:16006567
- Syf2 (SYF2 pre-mRNA-splicing factor): IEP PMID:24301298
- Tnf (tumor necrosis factor): IEP PMID:16006567

Further genes annotated to more specific terms (75):
- Ifih1 (interferon induced with helicase C domain 1)
- Irf3 (interferon regulatory factor 3)
- E2f1 (E2F transcription factor 1)
- Ace (angiotensin I converting enzyme)
- Mavs (mitochondrial antiviral signaling protein)
- Tlr2 (toll-like receptor 2)
- Tcf20 (transcription factor 20)
- Flna (filamin A)
- Cdk5 (cyclin-dependent kinase 5)
- Adrb2 (adrenoceptor beta 2)
- Sting1 (stimulator of interferon response cGAMP interactor 1)
- Aif1 (allograft inflammatory factor 1)
- Pdcd1 (programmed cell death 1)
- Selp (selectin P)
- Fcgr3a (Fc gamma receptor 3A)
- S100b (S100 calcium binding protein B)
- Ina (internexin neuronal intermediate filament protein, alpha)
- App (amyloid beta precursor protein)
- Il33 (interleukin 33)
- Palb2 (partner and localizer of BRCA2)
- Bace1 (beta-secretase 1)
- Plat (plasminogen activator, tissue type)
- Camk2n1 (calcium/calmodulin-dependent protein kinase II inhibitor 1)
- Unc93b1 (unc-93B1 regulator of TLR signaling)
- Traf3 (Tnf receptor-associated factor 3)
- Cnp (2',3'-cyclic nucleotide 3' phosphodiesterase)
- Ido1 (indoleamine 2,3-dioxygenase 1)
- Mfn1 (mitofusin 1)
- Irf5 (interferon regulatory factor 5)
- Tlr9 (toll-like receptor 9)
- Slc13a3 (solute carrier family 13 member 3)
- Mmp9 (matrix metallopeptidase 9)
- Apoe (apolipoprotein E)
- Sh2d1a (SH2 domain containing 1A)
- Mmp2 (matrix metallopeptidase 2)
- Ccr5 (C-C motif chemokine receptor 5)
- Rfc1 (replication factor C subunit 1)
- Calca (calcitonin-related polypeptide alpha)
- Calcr (calcitonin receptor)
- Dock8 (dedicator of cytokinesis 8)
- Vwf (von Willebrand factor)
- Col4a1 (collagen type IV alpha 1 chain)
- Tyrobp (transmembrane immune signaling adaptor Tyrobp)
- Snora31 (small nucleolar RNA, H/ACA box 31)
- Lta (lymphotoxin alpha)
- Oprm1 (opioid receptor, mu 1)
- Cx3cr1 (C-X3-C motif chemokine receptor 1)
- Nefh (neurofilament heavy chain)
- Ripk3 (receptor-interacting serine-threonine kinase 3)
- Itgam (integrin subunit alpha M)
- Ticam1 (TIR domain containing adaptor molecule 1)
- Gdnf (glial cell derived neurotrophic factor)
- Rig1 (RNA sensor RIG-1)
- Stat4 (signal transducer and activator of transcription 4)
- Rnasel (ribonuclease L)
- Trem2 (triggering receptor expressed on myeloid cells 2)
- Cd40 (CD40 molecule)
- Tbk1 (TANK-binding kinase 1)
- Tlr3 (toll-like receptor 3)
- Tlr4 (toll-like receptor 4)
- Olig2 (oligodendrocyte transcription factor 2)
- Aqp4 (aquaporin 4)
- Dbr1 (debranching RNA lariats 1)
- Cd40lg (CD40 ligand)
- Cd68 (Cd68 molecule)
- Nefl (neurofilament light chain)
- Ccr2 (C-C motif chemokine receptor 2)
- Cd274 (CD274 molecule)
- Ndufa8 (NADH:ubiquinone oxidoreductase subunit A8)
- Becn1 (beclin 1)
- Ccr1 (C-C motif chemokine receptor 1)
- Rnh1 (ribonuclease/angiogenin inhibitor 1)
- Il1rl1 (interleukin 1 receptor-like 1)
- Lcn2 (lipocalin 2)
- Ifnl1 (interferon, lambda 1)
